Organism: Candida albicans SC5314
Source: Gene Ontology annotations
Aspect: biological process
Evidence codes: IBA biological aspect of ancestor; IMP mutant phenotype

Genes annotated directly (4):
- BFR1 (Bfr1p): involved in, IBA
- CAALFM_C302040CA (uncharacterized protein): involved in, IBA
- NUP60 (FG-nucleoporin): involved in, IBA
- SHE3 (She3p): acts upstream of or within, IMP PMID:19779551

GO term: intracellular mRNA localization
Any process in which mRNA is transported to, or maintained in, a specific location within the cell.
Identifier: GO:0008298
Synonyms: establishment and maintenance of intracellular RNA localization; intracellular mRNA localisation; mRNA localization, intracellular
Parent terms: is a RNA localization
